Disease: Hemoglobin F Disease
Species: Homo sapiens
Database: DisGeNET, all sources
UMLS: C0019025
Class: Disease or Syndrome

Score 0.3 or more (15):
HBB, HBG1, HBG2, HBA2, KLF1, CAD, DHODH, EPO, LCN2, TFR2, TFRC, UMPS, CACNA1H, HAMP, HBB-LCR

Score below 0.1, mostly text-mined (12):
- HBA1 (hemoglobin subunit alpha 1)
- HBFQTL2 (hereditary persistence of fetal hemoglobin, heterocellular)
- HBD (hemoglobin subunit delta)
- HPFH2 (hereditary persistence of fetal hemoglobin, heterocellular, Indian type)
- GATA1 (GATA binding protein 1)
- POU2F1 (POU class 2 homeobox 1)
- PSMB6 (proteasome 20S subunit beta 6)
- YY1 (YY1 transcription factor)
- DLL1 (delta like canonical Notch ligand 1)
- ZBTB7A (zinc finger and BTB domain containing 7A)
- BCL11A (BCL11 transcription factor A)
- HBB-3'HS1
